# ICD10:L3

Organism: Homo sapiens
Source: DISEASES (Jensen lab), knowledge channel; confidence from 1 to 5

Genes annotated directly (3):
- ATP2C1 (ATPase secretory pathway Ca2+ transporting 1): confidence 5, MedlinePlus
- CARD11 (caspase recruitment domain family member 11): confidence 5, MedlinePlus
- FLG (filaggrin): confidence 5, MedlinePlus

Genes annotated directly: confidence 5, MedlinePlus | confidence 4, UniProtKB-KW (10):
- COL17A1 (collagen type XVII alpha 1 chain)
- COL7A1 (collagen type VII alpha 1 chain)
- ITGA6 (integrin subunit alpha 6)
- ITGB4 (integrin subunit beta 4)
- KRT14 (keratin 14)
- KRT5 (keratin 5)
- LAMA3 (laminin subunit alpha 3)
- LAMB3 (laminin subunit beta 3)
- LAMC2 (laminin subunit gamma 2)
- PLEC (plectin)

Genes annotated directly: confidence 4, UniProtKB-KW (6):
ITGA3, DSP, EXPH5, KLHL24, CD151, DST
